Relations of Homo sapiens RFX8 in curated interaction databases, through Pathway Commons

RFX8 interacts with PRKN (BioGRID) [PMID 35256949].